Primordial germ cell, Embryonic stem cell
Homo sapiens, CellMarker 2.0

Cell Ontology: CL:0000670
Papers: SOX17 is a critical specifier of human primordial germ cell fate. Cell 2014 (PMID 25543152)
Tissue: Embryonic stem cell
Condition: normal

Marker genes (2):
- ALPL (alkaline phosphatase, biomineralization associated): reported as TNAP; experiment (PMID 25543152)
- CD38 (CD38 molecule): experiment (PMID 25543152)
